DEFA4 (Homo sapiens): relations recorded in curated interaction databases

DEFA4 interacts with KPNA4 (IntAct) [PMID 22810585].